Gene list: fgd1
Species: Homo sapiens
Database: Harmonizome dataset GeneRIF Biological Term Annotations
Description: FYVE, RhoGEF and PH domain containing 1. This gene encodes a protein that contains Dbl (DH) and pleckstrin (PH) homology domains and is similar to the Rho family of small GTP-binding proteins. The encoded protein specifically binds to the Rho family GTPase Cdc42Hs and can stimulate the GDP-GTP exchange of the isoprenylated form of Cdc42Hs. It also stimulates the mitogen activated protein kinase cascade leading to c-Jun kinase SAPK/JNK1 activation. Defects in this gene are the cause of faciogenital dysplasia and X-linked mental retardation, syndromatic 16.[provided by RefSeq, Mar 2011] (NCBI Entrez Gene Database, 2245)
Set type: biological term
Association: gene-biological term associations from literature-supported statements describing functions of genes
Measurement: association by literature curation

Genes (3):
EGF, FGD1, MAPK8
